Organism: Homo sapiens
Source: miEAA, miRTarBase mature

microRNAs (4):
hsa-miR-26b-5p hsa-miR-3169 hsa-miR-4515 hsa-miR-7154-3p

microRNA set: LDB2
